Kinase: FYN (FYN proto-oncogene, Src family tyrosine kinase)
Organism: Homo sapiens
Source: KEA3, Cheng.KSIN library
Content: kinase-substrate interactions compiled by Cheng and colleagues

Substrates (71):
- ABL1 (ABL proto-oncogene 1, non-receptor tyrosine kinase)
- ADD2 (adducin 2)
- AGAP2 (ArfGAP with GTPase domain, ankyrin repeat and PH domain 2)
- APP (amyloid beta precursor protein)
- ARHGAP33 (Rho GTPase activating protein 33)
- ASAP3 (ArfGAP with SH3 domain, ankyrin repeat and PH domain 3)
- BCR (BCR activator of RhoGEF and GTPase)
- BFAR (bifunctional apoptosis regulator)
- CAV1 (caveolin 1)
- CBL (Cbl proto-oncogene)
- CD247 (CD247 molecule)
- CD300LB (CD300 molecule like family member b)
- CD300LF (CD300 molecule like family member f)
- CD3E (CD3 epsilon subunit of T-cell receptor complex)
- CD5 (CD5 molecule)
- CD79A (CD79a molecule)
- CD79B (CD79b molecule)
- CHN2 (chimerin 2)
- CLIC5 (CLIC family member 5)
- CRMP1 (collapsin response mediator protein 1)
- CSRP3 (cysteine and glycine rich protein 3)
- CTNNB1 (catenin beta 1)
- CTTN (cortactin)
- DLG4 (discs large MAGUK scaffold protein 4)
- EIF2AK2 (eukaryotic translation initiation factor 2 alpha kinase 2)
- EIF4B (eukaryotic translation initiation factor 4B)
- FCGR2A (Fc gamma receptor IIa)
- FCGR2B (Fc gamma receptor IIb)
- FLOT1 (flotillin 1)
- FLOT2 (flotillin 2)
- FYB1 (FYN binding protein 1)
- GRB10 (growth factor receptor bound protein 10)
- GRIN2A (glutamate ionotropic receptor NMDA type subunit 2A)
- H3-3A (H3.3 histone A)
- HCLS1 (hematopoietic cell-specific Lyn substrate 1)
- HLCS (holocarboxylase synthetase)
- ITCH (itchy E3 ubiquitin protein ligase)
- ITPR1 (inositol 1,4,5-trisphosphate receptor type 1)
- JUP (junction plakoglobin)
- MAP2 (microtubule associated protein 2)
- MAPK14 (mitogen-activated protein kinase 14)
- MAPK7 (mitogen-activated protein kinase 7)
- MAPT (microtubule associated protein tau)
- MDFI (MyoD family inhibitor)
- MTA1 (metastasis associated 1)
- NFATC4 (nuclear factor of activated T cells 4)
- NMT1 (N-myristoyltransferase 1)
- OTUD7B (OTU deubiquitinase 7B)
- PECAM1 (platelet and endothelial cell adhesion molecule 1)
- PLCG2 (phospholipase C gamma 2)
- PRKACA (protein kinase cAMP-activated catalytic subunit alpha)
- PROM1 (prominin 1)
- PTPN11 (protein tyrosine phosphatase non-receptor type 11)
- PTPRT (protein tyrosine phosphatase receptor type T)
- PXN (paxillin)
- RPS6KA3 (ribosomal protein S6 kinase A3)
- RTN4 (reticulon 4)
- SCN5A (sodium voltage-gated channel alpha subunit 5)
- SHC1 (SHC adaptor protein 1)
- SIGLEC10 (sialic acid binding Ig like lectin 10)
- SKAP1 (src kinase associated phosphoprotein 1)
- SLAMF1 (signaling lymphocytic activation molecule family member 1)
- SNCA (synuclein alpha)
- SOX10 (SRY-box transcription factor 10)
- SRA1 (steroid receptor RNA activator 1)
- SRSF1 (serine and arginine rich splicing factor 1)
- TGFB1I1 (transforming growth factor beta 1 induced transcript 1)
- TSC22D3 (TSC22 domain family member 3)
- TUT4 (terminal uridylyl transferase 4)
- UBE2L3 (ubiquitin conjugating enzyme E2 L3)
- ZYX (zyxin)
